GO term: positive regulation of mitotic DNA damage checkpoint
Species: Homo sapiens
Database: Gene Ontology annotations
Description: Any process that activates or increases the frequency, rate or extent of mitotic DNA damage checkpoint.
Identifier: GO:1904291
Synonyms: up regulation of mitotic DNA damage checkpoint; up-regulation of mitotic DNA damage checkpoint; upregulation of mitotic DNA damage checkpoint
Parent terms: is a positive regulation of cell cycle process; is a regulation of mitotic DNA damage checkpoint; is a positive regulation of DNA damage checkpoint
Regulates: positively regulates mitotic DNA damage checkpoint signaling
Aspect: biological process
Evidence codes: IDA direct assay

Genes annotated directly (1):
- MAP3K20 (mitogen-activated protein kinase kinase kinase 20): involved in, IDA PMID:15342622
